Cell type: Cancer stem cell, Blood, Lymphangioleiomyomatosis
Species: Homo sapiens
Database: CellMarker 2.0
Papers: Circulating Lymphangioleiomyomatosis Tumor cell With Loss of Heterozygosity in the TSC2 Gene Show Increased Aldehyde Dehydrogenase Activity. Chest 2019 (PMID 31034819)
Tissue: Blood
Condition: Lymphangioleiomyomatosis

Marker genes (2):
- CD44 (CD44 molecule (IN blood group)): experiment (PMID 31034819)
- THY1 (Thy-1 cell surface antigen): reported as CD90; experiment (PMID 31034819)
